GO Biological Process Annotations 2025
Organism: Homo sapiens
Source: Harmonizome
curated annotations of genes with biological processes

## regulation of angiotensin metabolic process
Any process that modulates the frequency, rate or extent of the chemical reactions and pathways involving angiotensin. (Gene Ontology, GO_0060177)
Genes: ACE

## regulation of fear response
Any process that modulates the frequency, rate or extent of fear response. (Gene Ontology, GO_1903365)
Genes: APOE

## negative regulation of mast cell degranulation
Any process that stops, prevents, or reduces the rate of mast cell degranulation. (Gene Ontology, GO_0043305)
Genes: CD300A, CD84, LGALS9

## podocyte cell migration
Genes: ANLN, DAAM2, KANK1, KANK2, ROCK1, TESK1

## exocrine pancreas development
The process whose specific outcome is the progression of the exocrine pancreas over time, from its formation to the mature structure. The exocrine pancreas produces and store zymogens of digestive enzymes, such as chymotrypsinogen and trypsinogen in the acinar cells. (Gene Ontology, GO_0031017)
Genes: NR5A2, PTF1A, SRP54

## negative regulation of T cell costimulation
Genes: CD160, LILRB2, LILRB4

## negative regulation of female gonad development
Any process that stops, prevents, or reduces the frequency, rate or extent of female gonad development. (Gene Ontology, GO_2000195)
Genes: WT1

## negative regulation of endocytic recycling
Genes: ARHGAP1, ARHGAP8, MTMR4

## abducens nerve formation
The process that gives rise to the abducens nerve. This process pertains to the initial formation of a structure from unspecified parts. The motor function of the abducens nerve is to contract the lateral rectus which results in abduction of the eye. (Gene Ontology, GO_0021599)
Genes: HOXA1, MAFB

## positive regulation of neutrophil differentiation
Any process that activates or increases the frequency, rate or extent of neutrophil differentiation. (Gene Ontology, GO_0045660)
Genes: EVI2B

## L-asparagine metabolic process
The chemical reactions and pathways involving L-asparagine, (2S)-2-amino-3-carbamoylpropanoic acid. (Gene Ontology, GO_0070982)
Genes: ATF4

## carnosine metabolic process
The chemical reactions and pathways involving the dipeptide beta-alanyl-L-histidine (carnosine). (Gene Ontology, GO_0035498)
Genes: CARNMT1, CARNS1

## convergent extension involved in organogenesis
The morphogenetic process in which an epithelium narrows along one axis and lengthens in a perpendicular axis contribution to the shaping of an organ. (Gene Ontology, GO_0060029)
Genes: MESP1

## indoleacetic acid metabolic process
Genes: IL4I1

## germline stem cell asymmetric division
The self-renewing division of a germline stem cell, to produce a daughter stem cell and a daughter germ cell which will divide to form one or more gametes. (Gene Ontology, GO_0098728)
Genes: ING3

## metanephric glomerulus development
The progression of the metanephric glomerulus over time from its initial formation until its mature state. The metanephric glomerulus is a capillary tuft which forms a close network with the visceral epithelium (podocytes) and the mesangium to form the filtration barrier and is surrounded by Bowman's capsule in nephrons of the mature vertebrate kidney, or metanephros. (Gene Ontology, GO_0072224)
Genes: OSR1

## positive regulation of phospholipid translocation
Any process that increases the frequency, rate or extent of the translocation, or flipping, of phospholipid molecules from one monolayer of a membrane bilayer to the opposite monolayer. (Gene Ontology, GO_0061092)
Genes: ABCB4, CDC50A, FASLG, XRCC4

## chylomicron remodeling
The acquisition, loss or modification of a protein or lipid within a chylomicron, including the hydrolysis of triglyceride by lipoprotein lipase and the subsequent loss of free fatty acid. (Gene Ontology, GO_0034371)
Genes: APOA4, APOC2, LPL

## glutamine secretion
Genes: SLC38A3

## cellular response to interleukin-8
Genes: CXCR2, EGR1

## spermine metabolic process
The chemical reactions and pathways involving spermine, a polybasic amine found in human sperm, in ribosomes and in some viruses, which is involved in nucleic acid packaging. Synthesis is regulated by ornithine decarboxylase which plays a key role in control of DNA replication. (Gene Ontology, GO_0008215)
Genes: NPR2, PAOX, RAI1, SAT2, SMOX

## dextrin catabolic process
Genes: MGAM

## pyrimidine deoxyribonucleotide metabolic process
The chemical reactions and pathways involving a pyrimidine deoxynucleotide, a compound consisting of nucleoside (a pyrimidine base linked to a deoxyribose sugar) esterified with a phosphate group at either the 3' or 5'-hydroxyl group of the sugar. (Gene Ontology, GO_0009219)
Genes: NT5C, NT5M

## microtubule sliding
The movement of one microtubule along another microtubule. (Gene Ontology, GO_0051012)
Genes: MAP4

## astrocyte differentiation
The process in which a relatively unspecialized cell acquires the specialized features of an astrocyte. An astrocyte is the most abundant type of glial cell. Astrocytes provide support for neurons and regulate the environment in which they function. (Gene Ontology, GO_0048708)
Genes: CDK6, DLL1, EIF2B5, HES5, S100A9, STAT3

## autophagosome-dependent secretion
Genes: APOLD1

## cardiac endothelial cell differentiation
The process in which a relatively unspecialized cell acquires the specialized structural and/or functional features of a cardiac endothelial cell. (Gene Ontology, GO_0003348)
Genes: NOTCH1, NRG1, SMAD4, SOX17, SOX18

## endochondral bone growth
The increase in size or mass of an endochondral bone that contributes to the shaping of the bone. (Gene Ontology, GO_0003416)
Genes: DDR2, EVC, FGFR3

## establishment of blood-brain barrier
Establishment of the barrier between the blood and the brain. The cells in the brain are packed tightly together preventing the passage of most molecules from the blood into the brain. Only lipid soluble molecules or those that are actively transported can pass through the blood-brain barrier. (Gene Ontology, GO_0060856)
Genes: CLDN3, LSR, MFSD2A, MXRA8

## tendon development
The process whose specific outcome is the progression of a tendon over time, from its formation to the mature structure. A tendon is a fibrous, strong, connective tissue that connects muscle to bone or integument and is capable of withstanding tension. Tendons and muscles work together to exert a pulling force. (Gene Ontology, GO_0035989)
Genes: SCX

